# negative regulation of apoptotic signaling pathway

Organism: Homo sapiens
Source: Harmonizome dataset GO Biological Process Annotations 2015
Set type: biological process

Any process that stops, prevents or reduces the frequency, rate or extent of apoptotic signaling pathway. (Gene Ontology, GO_2001234)

Genes (195):
CD44, FIGNL1, BCL2L1, CTTN, SYVN1, HTT, PF4, BDKRB2, ICAM1, MNT, SCG2, PDX1, PRKN, CCAR2, PARK7, HMOX1, FGA, INS, RB1CC1, MAP3K7, FXN, PLAUR, MEIS3, NOG, PEA15,
MMP9, UNC5B, TERT, LRRK2, IL4, PSEN2, IVNS1ABP, WFS1, HIF1A, GAS1, URI1, MAPK8IP1, SGMS1, NANOS3, SIRT1, ITGAV, RPS6KB1, LGALS3, STRADB, TGFBR1, NOL3, MRTFA, GCLC, NFE2L2, CTH,
TMBIM6, TPT1, ZNF385A, NOS3, PGAP2, SIAH2, HSPB1, FAIM2, TAF9B, PSMD10, SOD2, G2E3, ACKR3, SERPINE1, RRN3, SRC, AKT1, SFRP2, COL2A1, BAX, NDUFA13, KDM1A, MADD, IL7, ING2,
HDAC2, YAP1, ACAA2, YBX3, EPO, RIPK1, MAP2K5, NOC2L, GFRAL, MPV17L, ST20, BMP5, TMBIM1, BCL2A1, CD74, XBP1, IER3, TMEM161A, ITGA6, PCGF2, CDKN2D, CREB3, SELENOS, DAPK1, GCLM,
ARHGEF2, GSTP1, VNN1, HTRA2, SCRT2, PAK5, HIGD1A, ZMYND11, WNT4, AR, CXCL12, BMF, BAG5, PRELID1, PINK1, BCL2L10, CX3CR1, TNFAIP3, IGF1, MCL1, RAF1, PSEN1, CREB3L1, CTNNA1, TCF7L2,
IKBKG, TRIAP1, NDUFS3, IGBP1, GDNF, BCL2L12, PHIP, DDX3X, FGG, ZC3HC1, HMGB2, PELI3, IFI6, VDAC2, THBS1, TRAP1, IL19, BCL2, HYOU1, PPIF, NME5, SNAI1, AVP, CFLAR, BRCA1,
CX3CL1, NONO, ACVR1, TAF9, NLE1, RNF34, DAB2, ARRB2, FYN, BIRC6, LMNA, FGF10, MAPK7, SLC35F6, EYA1, GRINA, TRIM32, RFFL, HERPUD1, RELA, RRM2B, ELL3, ELAPOR1, MIF, IL1B,
TNF, CSF2, SNAI2, BCL2L2, HGF, PARL, NRP1, IL1A, FGB, MUC1, CTNNB1, SLC25A5, PSME3, SH3RF1, USP47, OPA1, GATA1, CLU, GCG, GPX1

Link: http://amigo.geneontology.org/amigo/term/GO:2001234
